IP6K3
Homo sapiens, miEAA, NPInter mature

microRNAs (38):
- hsa-miR-1184
- hsa-miR-1205
- hsa-miR-1208
- hsa-miR-1252-5p
- hsa-miR-1286
- hsa-miR-146a-3p
- hsa-miR-146b-3p
- hsa-miR-17-3p
- hsa-miR-204-5p
- hsa-miR-210-3p
- hsa-miR-211-5p
- hsa-miR-2110
- hsa-miR-2116-3p
- hsa-miR-217-5p
- hsa-miR-22-3p
- hsa-miR-2278
- hsa-miR-26b-3p
- hsa-miR-298
- hsa-miR-29b-1-5p
- hsa-miR-29b-2-5p
- hsa-miR-30a-3p
- hsa-miR-30b-3p
- hsa-miR-30c-1-3p
- hsa-miR-30d-3p
- hsa-miR-30e-3p
- hsa-miR-3121-3p
- hsa-miR-3185
- hsa-miR-331-3p
- hsa-miR-340-3p
- hsa-miR-375-3p
- hsa-miR-4273
- hsa-miR-4317
- hsa-miR-452-3p
- hsa-miR-509-3-5p
- hsa-miR-509-3p
- hsa-miR-548f-3p
- hsa-miR-548g-3p
- hsa-miR-587
